PMC4591011-pone.0138799.s015.xlsx-Sheet1-Genes Up Regulated In SFs Testis
Homo sapiens, Enrichr library Rummagene signatures

Study: PMC4591011
Set type: gene sets mined from supplementary tables of open-access papers
Resource: https://rummagene.com/

Labelled up (334):
ABHD15 ACACB ACVRL1 ADAM9 ADAR ADCY5 AGO4 AHCTF1 AHNAK AK3 AK4 AK4P3 AK9 AKAP12 AKAP13 ALDH1L2 ANKIB1 ANKRD11 AOC2 AP3S2 APBA2 APLP2 AQP1 ARAF ARB2A
ARFGEF1 ARHGEF12 ARHGEF2 ARID1B ARID4B ARRDC3 ATAD2B ATMIN ATP10A ATP11C ATP2B4 ATRN ATRX AXL BAIAP3 BCAM BCAN BDH2 BFAR BLTP1 BLTP2 BMP4 BRD10 BTG1 C1QTNF6
CASP7 CAV1 CCDC120 CCDC13 CD302 CD68 CENPE CFAP54 CFAP57 CFAP65 CHD7 CHN1 CLIP3 CLOCK CLPX CMPK2 CMTM3 CMTM4 CMTM7 CORO2B COTL1 CPD CREB3L1 CSNK1G1 CXADR
CYB5R2 DAZAP2 DBP DCBLD1 DCTN4 DDX3Y DDX6 DHRS1 DHRS3 DHX37 DHX58 DNAH10 DNAH5 DNAH9 EAF1 ECT2 EDARADD EIF4E3 EIF5A EIF5AL1 ENC1 ENTPD3 EPB41L2 EPN2 EPPK1
ESR1 ETNK2 EXOC3 EXOC4 F8 FAM117B FKBP5 FRYL FZD4 FZD5 GAB3 GJA1 GLDC GLUL GOLGA3 GPM6B GPR108 GPR25 GRINA GYS1 HAPLN4 HELZ2 HIF1A HIF3A HSD11B2
HSPB8 HUWE1 HYOU1 IFI44L IFIH1 INF2 INSIG1 IPO11 IRF1 IRF9 ISG15 ITFG1 ITGAV ITGB5 ITGB8 ITM2B ITPRID2 KANK3 KCNQ4 KDM3B KDSR KIAA0232 KLF13 KLHL28 KMT2A
LAMA4 LAMP2 LARP4B LBP LCAT LENG8 LGALS3BP LHFPL1 LMO2 LPP LRP2 LRRC15 LRRC17 LTBP2 LTBP3 MADD MAG MAN1A1 MAN2B1 MAPKAPK2 MAVS MC2R ME2 MEF2A MGA
MICAL2 MICAL3 MRC2 MYADM MYCBP2 MYCN MYO18A MYO1G NBEAL1 NCOR1 NDST1 NFIC NID2 NOTCH3 NPAT NR1H3 NR2F1 NRARP NRK NT5C3A NT5DC2 NWD2 ODC1 OGFOD2 OPHN1
ORAI2 OTUD7B PCNT PCNX3 PCOLCE2 PDE3B PEF1 PIGN PIK3IP1 PKHD1L1 PLA2G10 PLCG1 PLCH1 PLEKHM2 PNRC2 POPDC2 POSTN PPM1D PPP1R1B PPP1R26 PPP1R37 PPP2R5C PPT2 PRELID3A PRKAB2
PRKCB PTK2 PTPA RAB11FIP2 RAB22A RABGAP1L RALGAPA1 RAVER1 RBM47 RBPMS2 RC3H1 RFX2 RFX5 RGMB RGR RGS3 RGS5 RHOQ RHOU RNASET2 RNF130 RNF145 RNF213 RNF217 RNF24
RSAD2 S1PR2 SACS SDC2 SEMA3E SENP2 SERINC5 SERPINH1 SESN1 SETD1A SFRP2 SGK1 SHISA2 SIPA1L3 SLC16A5 SLC16A9 SLC23A2 SLC25A1 SLC25A48 SLC37A2 SLC5A8 SLC6A20 SLC7A8 SLIT2 SLITRK6
SMARCA5 SMTN SNX22 SOCS6 SOX7 SPOCD1 SPTBN2 SPTLC3 SQOR SRCAP SSTR5 ST6GAL2 STAR STAT2 SULF1 SYNJ1 SYPL1 SYT1 SZT2 TBX1 TDRD6 TGM2 TMEM161B TMEM204 TMEM39A
TMEM63C TMEM64 TNK2 TNRC6A TPP1 TRIM37 TSPAN15 TSPAN6 TTF1 TUBB U2AF2 UACA UBE3B UBR4 UHRF2 USP10 USP20 UST UTP23 VPS37C VPS50 WDR11 WDR44 WNK3 WSCD2
YKT6 ZBTB26 ZFPM1 ZNF365 ZNF462 ZNF516 ZNFX1 ZSWIM5 ZZEF1
